# neural retina development

Organism: Danio rerio
Source: Gene Ontology annotations
Aspect: biological process
Evidence codes: IEA electronic annotation; IGI genetic interaction; IMP mutant phenotype

The progression of the neural retina over time from its initial formation to the mature structure. The neural retina is the part of the retina that contains neurons and photoreceptor cells.

Genes annotated directly (22):
- atoh7 (atonal bHLH transcription factor 7): acts upstream of or within, IMP PMID:23416047 | involved in, IEA
- cactin (cactin): acts upstream of or within, IMP PMID:20348034
- cfdp1 (chromatin remodeling protein CFDP1): acts upstream of or within, IMP PMID:33987914
- exosc2 (exosome component 2): acts upstream of or within, IMP PMID:33333712
- gnl3 (G protein nucleolar 3): acts upstream of or within, IMP PMID:21565180
- igf2bp1 (insulin like growth factor 2 mRNA binding protein 1): acts upstream of or within, IMP PMID:26325373
- il7r (interleukin 7 receptor): acts upstream of or within, IMP PMID:29449560
- llgl1 (LLGL scribble cell polarity complex component 1): acts upstream of or within, IMP PMID:22492354
- marcksl1a (MARCKS-like 1a): acts upstream of or within, IMP PMID:27554589
- marcksl1b (MARCKS-like 1b): acts upstream of or within, IMP PMID:27554589
- mib1 (MIB E3 ubiquitin protein ligase 1): acts upstream of or within, IMP PMID:25106852
- nrf1 (nuclear respiratory factor 1): acts upstream of or within, IMP PMID:9778497 | involved in, IMP PMID:9778497
- prickle2b (prickle homolog 2b): acts upstream of or within, IMP PMID:24938409
- ran (RAN, member RAS oncogene family): acts upstream of or within, IMP PMID:26864484
- rx1 (retinal homeobox gene 1): acts upstream of or within, IMP PMID:19210961
- six6a (SIX homeobox 6a): acts upstream of or within, IMP PMID:24875647
- slbp (stem-loop histone mRNA binding protein): acts upstream of or within, IMP PMID:25106852
- stim2a (tromal interaction molecule 2a): acts upstream of or within, IGI with ZFIN:ZDB-GENO-250325-1 PMID:39424970
- stim2b (stromal interaction molecule 2b): acts upstream of or within, IGI with ZFIN:ZDB-GENO-250325-1 PMID:39424970
- tubgcp3 (tubulin gamma complex component 3): involved in, IMP PMID:31178691
- usp45 (ubiquitin specific peptidase 45): involved in, IMP PMID:27613029
- wfs1a (Wolfram syndrome 1a (wolframin)): acts upstream of or within, IMP PMID:35325133

Further genes annotated to more specific terms (59):
- abhd12 (abhydrolase domain containing 12, lysophospholipase)
- adamts10 (ADAM metallopeptidase with thrombospondin type 1 motif, 10)
- bbs4 (Bardet-Biedl syndrome 4)
- bbs9 (Bardet-Biedl syndrome 9)
- cacna2d4a (calcium voltage-gated channel auxiliary subunit alpha2delta 4a)
- cacna2d4b (calcium voltage-gated channel auxiliary subunit alpha2delta 4b)
- cdhr1a (cadherin related family member 1a)
- cdk5r1b (cyclin dependent kinase 5, regulatory subunit 1b (p35))
- cep290 (centrosomal protein 290)
- cep76 (centrosomal protein 76)
- chd7 (chromodomain helicase DNA binding protein 7)
- dctn1a (dynactin subunit 1a)
- dctn1b (dynactin subunit 1b)
- dnmt1 (DNA methyltransferase 1)
- dnmt3bb.2 (DNA methyltransferase 3 beta, tandem duplicate b.2)
- dusp26 (dual specificity phosphatase 26)
- egr1 (early growth response 1)
- eys (EGF-like photoreceptor maintenance factor)
- foxn4 (forkhead box N4)
- gdf6a (growth differentiation factor 6a)
- gfap (glial fibrillary acidic protein)
- gle1 (GLE1 RNA export mediator)
- gmds (GDP-mannose 4,6-dehydratase)
- insm1a (INSM transcriptional repressor 1a)
- ipo13b (importin 13b)
- lamb4 (laminin subunit beta 4)
- lhx1a (LIM homeobox 1a)
- mafba (MAF bZIP transcription factor Ba)
- med24 (mediator complex subunit 24)
- med27 (mediator complex subunit 27)
- nr2e3 (nuclear receptor subfamily 2, group E, member 3)
- pax6a (paired box 6a)
- poc1b (POC1 centriolar protein B)
- popdc1 (popeye domain cAMP effector 1)
- prom1a (prominin 1a)
- ptf1a (pancreas associated transcription factor 1a)
- reep6 (receptor accessory protein 6)
- rp2 (RP2 activator of ARL3 GTPase)
- rpgrb (retinitis pigmentosa GTPase regulator b)
- rpgrip1 (RPGR interacting protein 1)
- rx2 (retinal homeobox gene 2)
- sema4aa (sema domain, immunoglobulin domain (Ig), transmembrane domain (TM) and short cytoplasmic domain, (semaphorin) 4Aa)
- sigmar1 (sigma receptor chaperone 1)
- synj1 (synaptojanin 1)
- tapt1a (transmembrane anterior posterior transformation 1a)
- tapt1b (transmembrane anterior posterior transformation 1b)
- tatdn1 (TatD DNase domain containing 1)
- tbcd (tubulin folding cofactor D)
- tbx2b (T-box transcription factor 2b)
- top2b (DNA topoisomerase II beta)
- toporsa (topoisomerase I binding, arginine/serine-rich a)
- ttll11 (tubulin tyrosine ligase-like family, member 11)
- ush1c (Usher syndrome 1C)
- ush2a (Usher syndrome 2A (autosomal recessive, mild))
- wfs1b (Wolfram syndrome 1b (wolframin))
- wrap73 (WD repeat containing, antisense to TP73)
- xirp1 (xin actin binding repeat containing 1)
- znf644a (zinc finger protein 644a)
- znf644b (zinc finger protein 644b)

Identifier: GO:0003407
Parent terms: is a animal gross anatomical part developmental process; part of retina development in camera-type eye
Child terms with annotated genes: retina layer formation (38); amacrine cell differentiation (3); camera-type eye photoreceptor cell differentiation (27)
